Organism: Nakaseomyces glabratus CBS 138
Source: Gene Ontology annotations
Aspect: molecular function
Evidence codes: IEA electronic annotation

Genes annotated directly (1):
- CAGL0J03652g: enables, IEA

GO term: leucine-tRNA ligase activity
Catalysis of the reaction: leucine + ATP + tRNA(Leu) = AMP + diphosphate + 2 H+ + Leu-tRNA(Leu).
Identifier: GO:0004823
Synonyms: leucyl-tRNA synthetase activity
Parent terms: is a aminoacyl-tRNA ligase activity
